Relations of Homo sapiens H4C12 in curated interaction databases, through Pathway Commons (part 3 of 3)

H4C12 interacts with RIN3 (IntAct/BioGRID) [PMID 32552912]; RING1 (BioGRID) [PMID 30804502]; RIOK1 (BIND/BioGRID) [PMID 15688035, 21081503]; RMI1 (BioGRID) [PMID 30804502]; RMI2 (BioGRID) [PMID 30804502]; RNF113A (BioGRID) [PMID 35819319]; RNF123 (BioGRID) [PMID 29676528]; RNF168 (BioGRID) [PMID 30804502]; RNF169 (BioGRID) [PMID 30804502]; RNF2 (BioGRID) [PMID 21596310, 24457600, 30804502]; RNF20 (BioGRID) [PMID 21443952, 30804502]; RNF208 (BioGRID) [PMID 31862882]; RNF4 (BioGRID) [PMID 29180619, 32521226]; RNF40 (BioGRID) [PMID 30804502]; RNF8 (BioGRID) [PMID 35831895]; RNGTT (BIND) [PMID 15688035]; RNLS (IntAct) [PMID 30456273]; RNPS1 (BioGRID) [PMID 30804502]; RO60 (BioGRID) [PMID 22863883]; RPA1 (BioGRID) [PMID 27248496, 30804502]; RPA2 (BioGRID) [PMID 27248496, 30804502]; RPA3 (BioGRID) [PMID 27248496, 30804502]; RPL10 (BioGRID) [PMID 30804502]; RPL10A (BioGRID) [PMID 30804502]; RPL11 (BioGRID) [PMID 30804502].
H4C12 interacts with RPL12 (BioGRID) [PMID 30804502]; RPL13 (BioGRID) [PMID 30804502]; RPL13A (BioGRID) [PMID 30804502]; RPL14 (BioGRID) [PMID 30804502]; RPL15 (BioGRID) [PMID 30804502]; RPL17 (BioGRID) [PMID 30804502]; RPL18 (BioGRID) [PMID 30804502]; RPL18A (BioGRID) [PMID 30804502]; RPL19 (BioGRID) [PMID 30804502]; RPL21 (BioGRID) [PMID 30804502]; RPL22 (BioGRID) [PMID 30804502]; RPL23 (BioGRID) [PMID 30804502]; RPL23A (BIND/BioGRID) [PMID 15688037, 30804502]; RPL24 (BioGRID) [PMID 22863883, 30804502]; RPL26 (BioGRID) [PMID 30804502]; RPL27 (BioGRID) [PMID 30804502]; RPL27A (BioGRID) [PMID 30804502]; RPL28 (BioGRID) [PMID 30804502]; RPL29 (BioGRID) [PMID 30804502]; RPL3 (BioGRID) [PMID 30804502]; RPL31 (BioGRID) [PMID 30804502]; RPL32 (BioGRID) [PMID 30804502]; RPL34 (BioGRID) [PMID 30804502]; RPL35 (BioGRID) [PMID 30804502]; RPL35A (BioGRID) [PMID 30804502].
H4C12 interacts with RPL36 (BioGRID) [PMID 30804502]; RPL36A (BioGRID) [PMID 30804502]; RPL38 (BioGRID) [PMID 30804502]; RPL39 (BIND) [PMID 15688035]; RPL4 (BioGRID) [PMID 30804502]; RPL5 (BioGRID) [PMID 30804502]; RPL6 (BioGRID) [PMID 30598506, 30804502]; RPL7 (BioGRID) [PMID 30804502]; RPL7A (BioGRID) [PMID 30804502]; RPL7L1 (BioGRID) [PMID 30804502]; RPL8 (BioGRID) [PMID 30804502]; RPLP1 (BioGRID) [PMID 30804502]; RPLP2 (BioGRID) [PMID 30804502]; RPN1 (BioGRID) [PMID 30804502]; RPN2 (BioGRID) [PMID 30804502, 34079125]; RPP38 (BioGRID) [PMID 30804502]; RPRD1B (BioGRID) [PMID 27248496, 30804502]; RPRD2 (BioGRID) [PMID 30804502]; RPS10 (BioGRID) [PMID 30804502]; RPS11 (BioGRID) [PMID 30804502]; RPS12 (BioGRID) [PMID 30804502]; RPS13 (BioGRID) [PMID 30804502]; RPS14 (BioGRID) [PMID 30804502]; RPS15 (BioGRID) [PMID 33961781]; RPS16 (DIP) [PMID 26751069].
H4C12 interacts with RPS17 (BioGRID) [PMID 30804502]; RPS18 (BioGRID) [PMID 30804502]; RPS19 (BioGRID) [PMID 30804502]; RPS2 (BioGRID) [PMID 30804502]; RPS20 (BioGRID) [PMID 30804502]; RPS23 (BioGRID) [PMID 30804502]; RPS25 (BioGRID) [PMID 30804502]; RPS27A (IntAct/BioGRID) [PMID 24502978, 30021884, 30804502]; RPS28 (BioGRID) [PMID 30804502]; RPS3A (IntAct/BioGRID) [PMID 30021884, 30804502]; RPS4X (BioGRID) [PMID 30804502]; RPS5 (BioGRID) [PMID 30804502]; RPS6 (BioGRID) [PMID 30804502]; RPS6KA3 (IntAct/BioGRID) [PMID 31980649]; RPS6KA5 (BioGRID) [PMID 15010469]; RPS7 (BioGRID) [PMID 30804502]; RPS8 (BioGRID) [PMID 30804502]; RRBP1 (BioGRID) [PMID 27248496, 30804502]; RREB1 (BioGRID) [PMID 30804502]; RRM2B (BIND) [PMID 15765097]; RRP1 (BioGRID) [PMID 27248496, 30804502]; RRP12 (BioGRID) [PMID 27248496, 30804502]; RRP15 (BioGRID) [PMID 30804502]; RRP1B (IntAct/BioGRID) [PMID 19710015, 30804502]; RRP7A (BioGRID) [PMID 30804502].
H4C12 interacts with RRP8 (BioGRID) [PMID 30804502]; RRP9 (BioGRID) [PMID 30804502]; RSF1 (BioGRID) [PMID 28855339, 35831314]; RSL1D1 (BioGRID) [PMID 30804502]; RSL24D1 (BioGRID) [PMID 30804502]; RSRC1 (BioGRID) [PMID 30804502]; RTCB (BioGRID) [PMID 27248496, 30804502]; RTN1 (BioGRID) [PMID 33961781]; RTRAF (BioGRID) [PMID 27248496]; RUFY1 (BioGRID) [PMID 36282215]; RUNX1 (BioGRID) [PMID 30804502]; RUVBL1 (IntAct/BioGRID) [PMID 24463511, 29643506, 30804502]; RUVBL2 (IntAct/BioGRID) [PMID 24463511, 29643506, 30804502, 35271311]; RYBP (BioGRID) [PMID 30804502]; SAFB (BioGRID) [PMID 30804502]; SAFB2 (BioGRID) [PMID 30804502]; SAMD1 (BioGRID) [PMID 30804502]; SAMD4A (BioGRID) [PMID 30804502]; SAP130 (BioGRID) [PMID 30804502]; SAP18 (BioGRID) [PMID 30804502]; SAP30 (BioGRID) [PMID 30804502]; SAP30BP (BioGRID) [PMID 30804502]; SAP30L (BioGRID) [PMID 30804502]; SAR1A (BioGRID) [PMID 35844135]; SART1 (BioGRID) [PMID 30804502].
H4C12 interacts with SCAF1 (BioGRID) [PMID 30804502]; SCAF11 (BioGRID) [PMID 30804502]; SCAF4 (BioGRID) [PMID 30804502]; SCARA5 (BIND) [PMID 15765097]; SCD (BioGRID) [PMID 30804502]; SCHIP1 (BIND) [PMID 15688037]; SCML2 (BioGRID) [PMID 27248496, 30804502]; SDCBP (BioGRID) [PMID 30804502]; SEC22B (BioGRID) [PMID 30804502]; SEC23A (BioGRID) [PMID 22863883]; SEC24C (BioGRID) [PMID 27248496]; SEC61B (BioGRID) [PMID 30804502]; SEC63 (BIND) [PMID 15688035]; SEH1L (BioGRID) [PMID 30804502]; SENP2 (BioGRID) [PMID 29969578]; SENP3 (BioGRID) [PMID 30804502]; SEPTIN7 (BioGRID) [PMID 27248496]; SET (BioGRID) [PMID 11163245]; SETD1A (BioGRID) [PMID 27248496]; SETD2 (BioGRID) [PMID 30804502]; SETD7 (BioGRID) [PMID 11779497, 15525938]; SETDB1 (IntAct/BioGRID) [PMID 11959841, 32814053]; SETX (BioGRID) [PMID 30804502]; SF1 (BioGRID) [PMID 22863883, 30804502]; SF3A1 (BioGRID) [PMID 30804502].
H4C12 interacts with SF3A2 (BioGRID) [PMID 30804502]; SF3A3 (BioGRID) [PMID 30804502]; SF3B1 (BioGRID) [PMID 30804502]; SF3B2 (BioGRID) [PMID 30804502]; SF3B3 (IntAct/BioGRID) [PMID 24502978, 30804502]; SF3B4 (BioGRID) [PMID 30804502]; SF3B5 (BioGRID) [PMID 30804502]; SFMBT1 (IntAct/BioGRID) [PMID 17599839, 30804502]; SFPQ (BioGRID) [PMID 30804502]; SFSWAP (BioGRID) [PMID 30804502]; SGF29 (BioGRID) [PMID 30804502]; SGK1 (BIND) [PMID 15688035]; SHANK1 (IntAct/BioGRID) [PMID 30021884]; SHMT1 (BioGRID) [PMID 22863883]; SHPRH (IntAct/BioGRID) [PMID 28514442, 31434570, 33961781]; SHQ1 (BIND) [PMID 15688037]; SIAH1 (IntAct/BioGRID) [PMID 25416956]; SIN3A (BioGRID) [PMID 27248496, 30804502]; SIN3B (BioGRID) [PMID 30804502]; SINHCAF (BioGRID) [PMID 22865885, 30804502]; SIRT1 (BIND) [PMID 15469825]; SIRT2 (IntAct) [PMID 21081649]; SIRT3 (BioGRID) [PMID 31108370]; SIRT6 (BioGRID) [PMID 33961781, 34244565]; SIRT7 (BioGRID) [PMID 16618798, 30804502].
H4C12 interacts with SIX2 (BioGRID) [PMID 30804502]; SIX4 (BioGRID) [PMID 30804502]; SKI (BioGRID) [PMID 30804502]; SKIL (BioGRID) [PMID 30804502]; SKOR1 (IntAct) [PMID 24502978]; SKP1 (BioGRID) [PMID 27248496, 30804502]; SLC16A11 (IntAct) [PMID 28666119]; SLC25A3 (BioGRID) [PMID 30804502]; SLC25A4 (BioGRID) [PMID 30804502]; SLC25A5 (IntAct/BioGRID) [PMID 24502978, 30804502]; SLC25A6 (BioGRID) [PMID 30804502]; SLC27A2 (BioGRID) [PMID 30804502]; SLC27A4 (BioGRID) [PMID 30804502]; SLC37A1 (BIND) [PMID 15345777]; SLC7A5 (BioGRID) [PMID 30804502]; SLF1 (BioGRID) [PMID 30804502]; SLF2 (BioGRID) [PMID 30804502]; SLFN11 (BioGRID) [PMID 33536335]; SLFN5 (BioGRID) [PMID 30804502]; SLTM (BioGRID) [PMID 30804502]; SLX9 (BioGRID) [PMID 30804502]; SMAD4 (BioGRID) [PMID 30804502]; SMARCA4 (BioGRID) [PMID 17274598, 30804502]; SMARCA5 (IntAct/BioGRID) [PMID 11691835, 16917504, 27248496, 30804502]; SMARCB1 (IntAct/BioGRID) [PMID 27248496, 30804502, 31759698].
H4C12 interacts with SMARCC1 (BioGRID) [PMID 30804502]; SMARCD1 (BioGRID) [PMID 27248496]; SMARCE1 (BioGRID) [PMID 30804502]; SMC1A (BioGRID) [PMID 30804502]; SMC2 (BioGRID) [PMID 30804502]; SMC4 (BioGRID) [PMID 27248496]; SMCHD1 (BioGRID) [PMID 27248496, 30804502]; SMN1 (BioGRID) [PMID 19928837, 30804502]; SMN2 (BioGRID) [PMID 19928837, 30804502]; SMNDC1 (BioGRID) [PMID 30804502]; SMU1 (BioGRID) [PMID 30804502]; SMYD3 (IntAct/BioGRID) [PMID 24981860]; SNIP1 (BioGRID) [PMID 30804502]; SNRNP200 (BioGRID) [PMID 30804502]; SNRNP27 (BioGRID) [PMID 30804502]; SNRNP40 (BioGRID) [PMID 30804502, 37689310]; SNRNP70 (BioGRID) [PMID 30804502]; SNRPA (BioGRID) [PMID 30804502]; SNRPA1 (BioGRID) [PMID 30804502]; SNRPB2 (BioGRID) [PMID 30804502]; SNRPC (BioGRID) [PMID 30804502]; SNRPD1 (BioGRID) [PMID 30804502]; SNRPD2 (BioGRID) [PMID 30804502]; SNRPD3 (BioGRID) [PMID 27248496, 30804502]; SNRPE (BioGRID) [PMID 30804502].
H4C12 interacts with SNRPF (BIND/BioGRID) [PMID 15616580, 30804502]; SNRPG (BioGRID) [PMID 30804502]; SNRPN (BioGRID) [PMID 27248496, 30804502]; SNU13 (BioGRID) [PMID 30804502]; SNW1 (BioGRID) [PMID 30804502]; SNX3 (BIND) [PMID 15688035]; SOAT1 (BioGRID) [PMID 30804502]; SOAT2 (BIND) [PMID 15616580]; SOD1 (BIND) [PMID 15345777]; SON (BioGRID) [PMID 30804502]; SP1 (BIND/BioGRID) [PMID 15616580, 30804502]; SP110 (BioGRID) [PMID 30804502]; SP2 (BioGRID) [PMID 30804502]; SPCS2 (BioGRID) [PMID 30804502]; SPDL1 (BioGRID) [PMID 30258100]; SPEN (BioGRID) [PMID 30804502]; SPHK1 (IntAct) [PMID 24759103]; SPOP (BioGRID) [PMID 32905556]; SPRTN (BioGRID) [PMID 33567341]; SPTA1 (BioGRID) [PMID 30804502]; SPTAN1 (BioGRID) [PMID 27248496]; SPTBN1 (BioGRID) [PMID 27248496]; SPTY2D1 (BioGRID) [PMID 30804502, 33961781]; SQOR (BioGRID) [PMID 30804502]; SRBD1 (BioGRID) [PMID 30804502].
H4C12 interacts with SRC (BioGRID) [PMID 33961781]; SRCAP (IntAct/BioGRID) [PMID 24463511, 27248496, 30804502]; SREBF1 (BioGRID) [PMID 30804502]; SRFBP1 (BioGRID) [PMID 30804502]; SRP14 (BioGRID) [PMID 30804502]; SRP72 (BioGRID) [PMID 27248496]; SRP9 (BioGRID) [PMID 30804502]; SRPRA (BioGRID) [PMID 30804502]; SRPRB (BioGRID) [PMID 30804502]; SRRM1 (BioGRID) [PMID 30804502]; SRRM2 (BioGRID) [PMID 30804502]; SRRT (BioGRID) [PMID 30804502]; SRSF1 (BioGRID) [PMID 30804502]; SRSF10 (BioGRID) [PMID 30804502]; SRSF11 (BioGRID) [PMID 30804502]; SRSF2 (BioGRID) [PMID 30804502]; SRSF3 (BioGRID) [PMID 30804502]; SRSF4 (BioGRID) [PMID 30804502]; SRSF5 (BioGRID) [PMID 30804502]; SRSF6 (BioGRID) [PMID 30804502]; SRSF7 (BioGRID) [PMID 30804502]; SRSF8 (BioGRID) [PMID 30804502]; SRSF9 (BioGRID) [PMID 30804502]; SS18L2 (BioGRID) [PMID 30804502]; SSB (BioGRID) [PMID 27248496, 35831314].
H4C12 interacts with SSBP1 (IntAct/BioGRID) [PMID 22453275, 27248496]; SSR1 (BioGRID) [PMID 34079125]; SSR3 (BIND/BioGRID) [PMID 15688037, 30804502]; SSRP1 (IntAct/BioGRID) [PMID 21969370, 24463511, 28514442, 30804502, 33961781, 35271311 and 1 more]; STAG2 (BioGRID) [PMID 27248496, 30804502]; STAR (BIND) [PMID 15765097]; STAU1 (BioGRID) [PMID 30948266]; STEEP1 (BioGRID) [PMID 30804502]; STOM (BioGRID) [PMID 30804502]; STT3B (BioGRID) [PMID 30804502]; SUB1 (BioGRID) [PMID 30804502]; SUCO (IntAct/BioGRID) [PMID 30021884]; SUDS3 (BioGRID) [PMID 30804502]; SUMO1 (BioGRID) [PMID 30804502]; SUMO3 (BioGRID) [PMID 30804502]; SUN2 (BioGRID) [PMID 30804502]; SUPT16H (IntAct/BioGRID) [PMID 24463511, 27248496, 28514442, 30804502, 33961781, 35320725 and 1 more]; SUPT20H (BioGRID) [PMID 30804502]; SUPT3H (BioGRID) [PMID 30804502]; SUPT5H (BioGRID) [PMID 30804502]; SUPT6H (BioGRID) [PMID 30804502]; SUPT7L (BioGRID) [PMID 30804502]; SURF6 (BioGRID) [PMID 30804502]; SUZ12 (BioGRID) [PMID 24457600, 27248496, 30804502]; SVIL (IntAct/BioGRID) [PMID 30021884].
H4C12 interacts with SYDE2 (IntAct/BioGRID) [PMID 30021884]; SYF2 (BioGRID) [PMID 30804502]; SYMPK (BioGRID) [PMID 30804502]; SYNCRIP (BioGRID) [PMID 27248496, 30804502]; SYNE3 (BioGRID) [PMID 34079125]; SYNJ1 (BIND) [PMID 15345777]; TADA2A (BioGRID) [PMID 30804502]; TADA2B (BioGRID) [PMID 30804502]; TADA3 (BIND/BioGRID) [PMID 15688037, 30804502]; TAF1 (BioGRID) [PMID 14731392, 20393127, 27248496, 34056863]; TAF10 (BioGRID) [PMID 30804502]; TAF12 (DIP/BioGRID) [PMID 8598932, 30804502]; TAF15 (BioGRID) [PMID 8598932, 30804502]; TAF1A (BioGRID) [PMID 11163245, 15136563]; TAF1B (BioGRID) [PMID 15136563, 17179179]; TAF1C (BioGRID) [PMID 30804502]; TAF1L (BioGRID) [PMID 30804502]; TAF3 (BioGRID) [PMID 17884155]; TAF4 (BioGRID) [PMID 30804502]; TAF5 (BioGRID) [PMID 27248496, 30804502]; TAF5L (BioGRID) [PMID 30804502]; TAF6 (BioGRID) [PMID 27248496, 30804502]; TAF6L (BioGRID) [PMID 30804502]; TAF7 (BioGRID) [PMID 30804502]; TAF9 (DIP/BioGRID) [PMID 8598932, 30804502].
H4C12 interacts with TAF9B (BioGRID) [PMID 30804502]; TAPBP (BioGRID) [PMID 30804502]; TARDBP (BioGRID) [PMID 30804502]; TASOR (BioGRID) [PMID 30804502]; TBC1D1 (BIND) [PMID 15616580]; TBC1D10B (BioGRID) [PMID 27248496]; TBCD (IntAct/BioGRID) [PMID 30021884]; TBK1 (BioGRID) [PMID 37506885]; TBL1X (BIND/BioGRID) [PMID 12628926, 15601853, 30804502]; TBL1XR1 (BIND/BioGRID) [PMID 12628926, 30804502]; TBL2 (BioGRID) [PMID 30804502]; TBL3 (BioGRID) [PMID 30804502]; TBRG1 (BioGRID) [PMID 30804502]; TBX3 (BIND/BioGRID) [PMID 15616580, 30804502]; TBX5 (BioGRID) [PMID 35182466]; TCERG1 (BioGRID) [PMID 30804502]; TCF19 (BioGRID) [PMID 29042441]; TCF20 (BioGRID) [PMID 27248496, 30804502]; TCF3 (BioGRID) [PMID 30804502]; TCF7L2 (BioGRID) [PMID 30804502]; TCOF1 (BioGRID) [PMID 30804502]; TEAD1 (BioGRID) [PMID 30804502]; TEAD3 (BioGRID) [PMID 30804502]; TECR (BioGRID) [PMID 30804502]; TERF1 (BioGRID) [PMID 30804502].
H4C12 interacts with TERF2 (BioGRID) [PMID 30804502]; TERF2IP (IntAct/BioGRID) [PMID 21044950, 30804502]; TET3 (BioGRID) [PMID 30804502]; TEX101 (IntAct/BioGRID) [PMID 30097533]; TFAM (IntAct/BioGRID) [PMID 22453275, 30804502]; TFAP2A (BioGRID) [PMID 30804502]; TFAP2C (BioGRID) [PMID 30804502]; TFAP2D (BioGRID) [PMID 30804502]; TFAP4 (BioGRID) [PMID 30804502]; TFCP2 (BioGRID) [PMID 30804502, 31501420]; TFE3 (BioGRID) [PMID 30804502]; TFEB (BIND/BioGRID) [PMID 15688035, 30804502]; TFF1 (BIND) [PMID 15019994, 15345777]; TFIP11 (BioGRID) [PMID 30804502]; TFPT (BioGRID) [PMID 30804502]; TGFBR2 (BIND/IntAct) [PMID 15688037, 19088080]; TGOLN2 (BioGRID) [PMID 35696571]; THAP1 (BioGRID) [PMID 30804502]; THAP4 (BioGRID) [PMID 30804502]; THAP7 (BioGRID) [PMID 15561719]; THBS3 (BIND) [PMID 15765097]; THEM6 (BioGRID) [PMID 30804502]; THOC1 (BioGRID) [PMID 30804502]; THOC2 (BioGRID) [PMID 30804502]; THOC3 (BioGRID) [PMID 30804502].
H4C12 interacts with THOC5 (BioGRID) [PMID 30804502]; THOC6 (BioGRID) [PMID 30804502]; THOC7 (BioGRID) [PMID 30804502]; THRAP3 (BioGRID) [PMID 30804502]; TICRR (BioGRID) [PMID 30804502]; TIGD2 (BioGRID) [PMID 30804502]; TIGD5 (BioGRID) [PMID 30804502]; TIMM13 (BioGRID) [PMID 27248496, 30804502]; TIMM50 (BioGRID) [PMID 30804502]; TIMM8A (BioGRID) [PMID 30804502]; TIMM8B (BioGRID) [PMID 30804502]; TIMM9 (BioGRID) [PMID 30804502]; TINF2 (BioGRID) [PMID 30804502]; TJP1 (BioGRID) [PMID 27248496]; TKT (BioGRID) [PMID 27248496]; TLE1 (IntAct) [PMID 24596249]; TLE3 (BioGRID) [PMID 28689657]; TLX3 (BioGRID) [PMID 30804502]; TM4SF4 (BIND) [PMID 15688037]; TMA16 (BioGRID) [PMID 30804502]; TMEM109 (BioGRID) [PMID 30804502]; TMEM201 (BioGRID) [PMID 30804502]; TMEM209 (BioGRID) [PMID 30804502]; TMEM214 (BioGRID) [PMID 30804502]; TMEM237 (BioGRID) [PMID 30804502].
H4C12 interacts with TMEM33 (BioGRID) [PMID 30804502]; TMEM41B (BioGRID) [PMID 30804502]; TMEM50B (BIND) [PMID 15345777]; TMF1 (IntAct) [PMID 24502978]; TMOD1 (BioGRID) [PMID 33961781]; TMPO (BioGRID) [PMID 28902428, 30804502]; TMTC3 (BioGRID) [PMID 30804502]; TNF (BIND) [PMID 15688035]; TNFAIP3 (BIND) [PMID 15688035]; TNFRSF10B (BIND) [PMID 15765097]; TNFRSF1A (IntAct) [PMID 14743216]; TNPO2 (BioGRID) [PMID 27248496]; TOMM70 (IntAct) [PMID 36217030]; TONSL (IntAct/BioGRID) [PMID 27248496, 28514442, 30804502, 33961781]; TOP1 (BioGRID) [PMID 30804502]; TOP2A (BioGRID) [PMID 27248496, 30804502, 35271311]; TOP2B (BioGRID) [PMID 30804502]; TOP3A (BioGRID) [PMID 30804502]; TOPBP1 (BIND/BioGRID) [PMID 15688037, 24239288, 30804502]; TOR1AIP1 (BioGRID) [PMID 30804502]; TOX4 (BioGRID) [PMID 30804502]; TP53 (BioGRID) [PMID 32807901]; TP53BP1 (IntAct/DIP/BioGRID) [PMID 16415788, 17190600, 22373579, 23377543, 23760478, 25579814 and 4 more]; TP53INP1 (BIND) [PMID 15765097]; TPT1 (IntAct) [PMID 27607350].
H4C12 interacts with TPX2 (BioGRID) [PMID 30804502]; TRA2A (BioGRID) [PMID 30804502]; TRA2B (BioGRID) [PMID 30804502]; TRAM1 (BioGRID) [PMID 30804502]; TRERF1 (BIND) [PMID 15688035]; TREX1 (BIND/BioGRID) [PMID 15688037, 30804502]; TRIM23 (BioGRID) [PMID 35844135]; TRIM24 (IntAct/DIP/BioGRID) [PMID 21164480, 21531907, 31753913]; TRIM25 (IntAct) [PMID 22810585]; TRIM27 (BioGRID) [PMID 30804502]; TRIM28 (DIP/BioGRID) [PMID 21531907, 30804502, 32402252]; TRIM29 (BioGRID) [PMID 26095369, 26381412]; TRIM31 (BioGRID) [PMID 34650049]; TRIM33 (DIP) [PMID 21531907]; TRIM37 (BioGRID) [PMID 33194618]; TRIM55 (BIND) [PMID 15765097]; TRIM67 (BioGRID) [PMID 36215168]; TRIP12 (BioGRID) [PMID 27248496, 30804502]; TRIP4 (BioGRID) [PMID 27684187]; TRMT112 (BioGRID) [PMID 30804502]; TRRAP (IntAct/BioGRID) [PMID 24463511, 27248496, 30804502]; TSPYL1 (BioGRID) [PMID 27248496]; TSPYL5 (IntAct/BioGRID) [PMID 24981860, 35772497]; TTC1 (BioGRID) [PMID 22863883]; TTF1 (BioGRID) [PMID 30804502].
H4C12 interacts with TTF2 (BioGRID) [PMID 30804502]; TTN (BioGRID) [PMID 30804502]; TUBA1A (BioGRID) [PMID 30804502]; TUBA1C (BioGRID) [PMID 27248496, 35831314]; TUBA3C (IntAct/BioGRID) [PMID 28514442]; TUBA3D (IntAct) [PMID 28514442]; TUBB (BioGRID) [PMID 27248496]; TUBB2A (BioGRID) [PMID 30804502]; TUBB4B (BioGRID) [PMID 27248496, 30804502, 35831314]; TUBB8 (BioGRID) [PMID 30804502]; TUBG1 (BioGRID) [PMID 23443559, 27248496]; TWIST1 (IntAct) [PMID 21983900, 24525235]; U2AF1 (BioGRID) [PMID 27248496, 30804502]; U2AF2 (BioGRID) [PMID 27248496, 30804502]; U2SURP (BioGRID) [PMID 27248496, 30804502]; UBA1 (BioGRID) [PMID 27248496]; UBA52 (IntAct/BioGRID) [PMID 30021884]; UBB (BioGRID) [PMID 30021884]; UBC (BioGRID) [PMID 30021884]; UBE2I (BioGRID) [PMID 14578449, 30804502]; UBE2O (BioGRID) [PMID 36273042]; UBN1 (BioGRID) [PMID 30804502]; UBN2 (BioGRID) [PMID 30804502]; UBP1 (BioGRID) [PMID 30804502]; UBQLN1 (BioGRID) [PMID 27248496].
H4C12 interacts with UBQLN2 (BioGRID) [PMID 30442662]; UBQLN4 (BioGRID) [PMID 27248496, 30804502]; UBR7 (BioGRID) [PMID 30923315, 34786730]; UBTF (BioGRID) [PMID 30804502]; UCHL5 (BioGRID) [PMID 21800051, 30804502]; UFL1 (BioGRID) [PMID 32807901]; UHRF1 (BioGRID) [PMID 30804502]; UIMC1 (BioGRID) [PMID 30804502]; ULBP3 (BIND) [PMID 15688035]; UQCRH (BioGRID) [PMID 30804502]; URB1 (BIND/BioGRID) [PMID 15345777, 30804502]; URB1-AS1 (BIND) [PMID 15345777]; USF1 (BioGRID) [PMID 30804502]; USF2 (BioGRID) [PMID 30804502]; USF3 (IntAct/BioGRID) [PMID 30021884]; USP14 (BioGRID) [PMID 30425250]; USP15 (BioGRID) [PMID 31952546]; USP16 (BioGRID) [PMID 21090589]; USP18 (BioGRID) [PMID 29285303]; USP3 (BioGRID) [PMID 30804502]; USP36 (BioGRID) [PMID 30804502]; USP39 (BioGRID) [PMID 30804502]; USP42 (BioGRID) [PMID 30804502]; USP48 (BioGRID) [PMID 27248496, 33903120]; USP7 (BioGRID) [PMID 27248496, 30804502].
H4C12 interacts with UTP15 (IntAct/BioGRID) [PMID 30021884]; UTP18 (BioGRID) [PMID 30804502]; UTP20 (BioGRID) [PMID 30804502]; UTP4 (BioGRID) [PMID 30804502]; UTRN (BioGRID) [PMID 27248496]; VAMP5 (BioGRID) [PMID 30804502]; VAPA (BioGRID) [PMID 30804502, 35271311]; VAPB (BioGRID) [PMID 30804502]; VARS1 (BioGRID) [PMID 27248496]; VCAM1 (IntAct/BioGRID) [PMID 19738201, 22623428]; VCP (BioGRID) [PMID 35562734]; VCPIP1 (BioGRID) [PMID 30804502]; VEZF1 (BioGRID) [PMID 30804502]; VHL (BIND/BioGRID) [PMID 15688037, 22234250, 30804502]; VIM (BioGRID) [PMID 27248496, 30804502]; VIRMA (BioGRID) [PMID 29507755]; VKORC1 (BioGRID) [PMID 30804502]; VPS72 (IntAct/BioGRID) [PMID 24463511, 30804502]; VRK1 (BioGRID) [PMID 28927264]; VRK2 (BioGRID) [PMID 30804502]; VRK3 (BioGRID) [PMID 28927264, 30804502]; VWF (IntAct/BioGRID) [PMID 30021884]; WAC (BioGRID) [PMID 30804502]; WBP2 (BioGRID) [PMID 27578003]; WDR18 (BioGRID) [PMID 30804502].
H4C12 interacts with WDR19 (BIND) [PMID 15616580]; WDR3 (BioGRID) [PMID 30804502]; WDR33 (BioGRID) [PMID 30804502]; WDR36 (BioGRID) [PMID 30804502]; WDR4 (IntAct/DIP/BioGRID) [PMID 26751069]; WDR43 (BioGRID) [PMID 30804502]; WDR5 (BioGRID) [PMID 24360965, 30804502, 33022573]; WDR75 (BioGRID) [PMID 30804502]; WDR76 (BioGRID) [PMID 27248496, 30804502, 31353912]; WDR77 (IntAct/DIP) [PMID 20951943, 23071334, 26912361]; WDR82 (BioGRID) [PMID 27248496, 30804502]; WDR89 (BioGRID) [PMID 30804502]; WIZ (BioGRID) [PMID 27248496, 30804502, 33961781]; WNK1 (BIND) [PMID 15616580]; WRN (BioGRID) [PMID 30804502]; WRNIP1 (BIND) [PMID 15688035]; WTAP (IntAct/BioGRID) [PMID 29507755, 30804502]; WWP1 (BioGRID) [PMID 35264565]; WWP2 (BioGRID) [PMID 25071155, 31048545]; WWTR1 (BioGRID) [PMID 30804502]; XAB2 (BioGRID) [PMID 30804502]; XPC (IntAct/BioGRID) [PMID 27248496, 28514442, 30804502, 33961781]; XPO1 (BioGRID) [PMID 27248496]; XPO7 (BioGRID) [PMID 22863883]; XRCC1 (BioGRID) [PMID 30804502].
H4C12 interacts with XRCC4 (BioGRID) [PMID 35831314]; XRCC5 (IntAct/BioGRID) [PMID 24463511, 27248496, 30804502]; XRCC6 (IntAct/BioGRID) [PMID 24463511, 27248496, 30804502]; XRN2 (BioGRID) [PMID 30804502]; YAF2 (BioGRID) [PMID 30804502]; YAP1 (BioGRID) [PMID 27684187, 30804502, 31501420]; YARS1 (BioGRID) [PMID 27248496]; YBX1 (BioGRID) [PMID 27248496]; YBX3 (BioGRID) [PMID 35831314]; YEATS2 (BioGRID) [PMID 30804502]; YEATS4 (BioGRID) [PMID 30804502]; YIPF5 (BioGRID) [PMID 30804502]; YLPM1 (BioGRID) [PMID 30804502]; YTHDC1 (BioGRID) [PMID 30804502]; YWHAB (BioGRID) [PMID 27248496]; YWHAE (BioGRID) [PMID 19766566, 20462248]; YWHAG (IntAct) [PMID 32814053]; YWHAQ (BioGRID) [PMID 15161933, 20618440, 27248496]; YWHAZ (IntAct/BioGRID) [PMID 15161933, 19766566, 20618440, 27248496]; YY1 (IntAct/BioGRID) [PMID 30021884, 30804502]; ZBED4 (BioGRID) [PMID 30804502]; ZBTB14 (BioGRID) [PMID 30804502]; ZBTB17 (BioGRID) [PMID 30804502]; ZBTB20 (BioGRID) [PMID 30804502]; ZBTB39 (BioGRID) [PMID 30804502].
H4C12 interacts with ZBTB44 (BioGRID) [PMID 30804502]; ZBTB7A (BioGRID) [PMID 30804502]; ZBTB7B (BioGRID) [PMID 30804502]; ZC3H11A (BioGRID) [PMID 30804502]; ZC3H13 (BioGRID) [PMID 30804502]; ZC3H14 (BioGRID) [PMID 30804502]; ZC3H18 (IntAct/BioGRID) [PMID 29298432, 30804502]; ZC3H8 (BioGRID) [PMID 30804502]; ZC3HAV1 (BioGRID) [PMID 30804502]; ZCCHC7 (BioGRID) [PMID 30804502]; ZCCHC8 (BioGRID) [PMID 30804502]; ZFAT (BIND) [PMID 15765097]; ZFC3H1 (BioGRID) [PMID 30804502]; ZFP64 (BioGRID) [PMID 30804502]; ZFR (BioGRID) [PMID 27248496, 30804502]; ZFX (BioGRID) [PMID 30804502]; ZIC5 (BioGRID) [PMID 30804502]; ZKSCAN8 (BioGRID) [PMID 30804502]; ZMYM2 (BioGRID) [PMID 27248496, 30804502]; ZMYM3 (BioGRID) [PMID 27248496, 30804502]; ZMYM4 (BioGRID) [PMID 30804502]; ZMYND11 (BioGRID) [PMID 25593309, 35705031]; ZMYND8 (BioGRID) [PMID 25593309, 26655721, 27248496, 30804502, 31753913]; ZNF106 (BioGRID) [PMID 30804502]; ZNF146 (BioGRID) [PMID 30804502].
H4C12 interacts with ZNF148 (BioGRID) [PMID 30804502]; ZNF205 (BioGRID) [PMID 30804502]; ZNF219 (BioGRID) [PMID 30804502]; ZNF221 (BioGRID) [PMID 30804502]; ZNF276 (BioGRID) [PMID 30804502]; ZNF281 (BioGRID) [PMID 30804502]; ZNF318 (BioGRID) [PMID 30804502]; ZNF319 (BioGRID) [PMID 30804502]; ZNF326 (BioGRID) [PMID 30804502]; ZNF330 (BioGRID) [PMID 34079125]; ZNF395 (BioGRID) [PMID 30804502]; ZNF48 (BioGRID) [PMID 30804502]; ZNF512B (BioGRID) [PMID 30804502, 33961781]; ZNF598 (BioGRID) [PMID 28685749]; ZNF609 (BioGRID) [PMID 30804502]; ZNF629 (BioGRID) [PMID 30804502]; ZNF638 (BioGRID) [PMID 30804502]; ZNF644 (BioGRID) [PMID 30804502]; ZNF668 (BioGRID) [PMID 30804502]; ZNF687 (BioGRID) [PMID 30804502]; ZNF727 (BioGRID) [PMID 29104064]; ZNF740 (BioGRID) [PMID 30804502]; ZNF768 (BioGRID) [PMID 30804502]; ZNF845 (BioGRID) [PMID 30804502]; ZNHIT1 (BioGRID) [PMID 30804502].
H4C12 interacts with ZRANB1 (BioGRID) [PMID 35944360]; ZSCAN21 (BioGRID) [PMID 30804502]; ZSCAN29 (BioGRID) [PMID 30804502]; ZSCAN30 (BioGRID) [PMID 30804502]; ZSCAN5A (BioGRID) [PMID 30804502]; ZYX (BioGRID) [PMID 22863883]; ZZZ3 (BioGRID) [PMID 30804502].
H4C12 is affected by double-stranded DNA (IntAct) [PMID 14681455, 20498094, 21812398, 24311584, 26694698]; double-stranded DNA fragment (IntAct) [PMID 14681455, 18097444, 23324462].
H4C12 is in a complex with ASF1A (CORUM) [PMID 14718166, 22407294]; ASF1B (CORUM) [PMID 14718166]; CALM1 (CORUM) [PMID 16522924]; CALM2 (CORUM) [PMID 16522924]; CALM3 (CORUM) [PMID 16522924]; CALR (CORUM) [PMID 16522924]; CDAN1 (CORUM) [PMID 22407294]; CENPA (IntAct/CORUM) [PMID 14681455, 18097444, 21478274, 23324462, 27499292]; CENPB (CORUM) [PMID 27499292]; CENPC (CORUM) [PMID 27499292]; CENPH (CORUM) [PMID 27499292]; CENPI (CORUM) [PMID 27499292]; CENPL (CORUM) [PMID 27499292]; CENPN (CORUM) [PMID 27499292]; CENPT (CORUM) [PMID 27499292]; CHAF1A (CORUM) [PMID 14718166]; CHAF1B (CORUM) [PMID 14718166]; CREBBP (CORUM) [PMID 15607978]; DNTT (CORUM) [PMID 12786946]; DNTTIP2 (CORUM) [PMID 12786946]; EIF3L (CORUM) [PMID 16522924]; H2AC1 (CORUM) [PMID 27499292]; H2AC20 (CORUM) [PMID 12786946]; H2AC4 (IntAct) [PMID 14681455, 18097444, 20498094, 21812398, 23324462, 26694698]; H2AC8 (IntAct) [PMID 14681455, 18097444, 20498094, 21812398, 23324462, 26694698].
H4C12 is in a complex with H2AX (CORUM) [PMID 16522924]; H2AZ1 (IntAct) [PMID 14681455, 24311584]; H2AZ2 (IntAct) [PMID 14681455, 24311584]; H2BC11 (IntAct) [PMID 14681455, 18097444, 20498094, 21812398, 23324462, 24311584 and 1 more]; H2BC14 (CORUM) [PMID 16522924]; H2BC21 (CORUM) [PMID 12786946]; H2BC26 (CORUM) [PMID 16522924]; H2BC3 (CORUM) [PMID 16522924, 27499292]; H3-3A (CORUM) [PMID 14718166]; H3-3B (CORUM) [PMID 14718166]; H3-4 (IntAct) [PMID 14681455, 20498094]; H3C1 (IntAct/CORUM) [PMID 12786946, 14681455, 14718166, 15607978, 21812398, 22407294 and 2 more]; H3C10 (IntAct/CORUM) [PMID 12786946, 14681455, 14718166, 15607978, 21812398, 22407294 and 2 more]; H3C11 (IntAct/CORUM) [PMID 12786946, 14681455, 14718166, 15607978, 21812398, 22407294 and 2 more]; H3C12 (IntAct/CORUM) [PMID 12786946, 14681455, 14718166, 15607978, 21812398, 22407294 and 2 more]; H3C13 (IntAct) [PMID 14681455, 26694698]; H3C14 (IntAct) [PMID 14681455, 26694698]; H3C15 (IntAct) [PMID 14681455, 26694698]; H3C2 (IntAct/CORUM) [PMID 12786946, 14681455, 14718166, 15607978, 21812398, 22407294 and 2 more]; H3C3 (IntAct/CORUM) [PMID 12786946, 14681455, 14718166, 15607978, 21812398, 22407294 and 2 more]; H3C4 (IntAct/CORUM) [PMID 12786946, 14681455, 14718166, 15607978, 21812398, 22407294 and 2 more]; H3C6 (IntAct/CORUM) [PMID 12786946, 14681455, 14718166, 15607978, 21812398, 22407294 and 2 more]; H3C7 (IntAct/CORUM) [PMID 12786946, 14681455, 14718166, 15607978, 21812398, 22407294 and 2 more]; H3C8 (IntAct/CORUM) [PMID 12786946, 14681455, 14718166, 15607978, 21812398, 22407294 and 2 more]; HAT1 (CORUM) [PMID 14718166].
H4C12 is in a complex with HES1 (CORUM) [PMID 15607978]; HIRA (CORUM) [PMID 14718166]; HJURP (CORUM) [PMID 21478274, 27499292]; HNRNPR (CORUM) [PMID 16522924]; HSPA5 (CORUM) [PMID 16522924]; IPO4 (CORUM) [PMID 14718166, 22407294]; KAT2B (CORUM) [PMID 15607978]; MCM2 (CORUM) [PMID 26186914]; NASP (CORUM) [PMID 14718166]; NONO (CORUM) [PMID 15607978]; NPM1 (CORUM) [PMID 16522924]; PABPC1 (CORUM) [PMID 16522924]; PARP1 (CORUM) [PMID 15607978]; POLR2A (CORUM) [PMID 15607978]; PTCD3 (CORUM) [PMID 16522924]; RBBP4 (CORUM) [PMID 14718166]; RSF1 (CORUM) [PMID 27499292]; SRC (CORUM) [PMID 15607978]; SRSF1 (CORUM) [PMID 26186914]; SSB (CORUM) [PMID 16522924]; SSRP1 (CORUM) [PMID 16522924, 27499292]; SUPT16H (CORUM) [PMID 16522924, 27499292]; YBX3 (CORUM) [PMID 16522924].